Organism: Mus musculus
Source: Rat Genome Database disease ontology annotations
Evidence codes: IDA direct assay; IEP expression pattern; IMP mutant phenotype; ISO sequence orthology

Genes annotated directly (9):
- Ccr2 (C-C motif chemokine receptor 2): IMP PMID:24142887
- Hk1 (hexokinase 1): ISO from ClinVar PMID:25741868
- Ndp (Norrie disease (pseudoglioma) (human)): ISO from CTD PMID:29654250
- Ift172 (intraflagellar transport 172): ISO from ClinVar PMID:25741868
- Crh (corticotropin releasing hormone): ISO from CTD PMID:11384150
- Mif (macrophage migration inhibitory factor (glycosylation-inhibiting factor)): ISO PMID:10617911
- Cx3cr1 (C-X3-C motif chemokine receptor 1): IMP PMID:24142887
- Ccl2 (C-C motif chemokine ligand 2): IEP PMID:25159208
- Il1b (interleukin 1 beta): IDA PMID:9008627

Further genes annotated to more specific terms (19):
- Col2a1 (collagen, type II, alpha 1)
- H2-M2 (histocompatibility 2, M region locus 2)
- Itga2 (integrin alpha 2)
- Tnf (tumor necrosis factor)
- Ripk3 (receptor-interacting serine-threonine kinase 3)
- H2-Q4 (histocompatibility 2, Q region locus 4)
- Ifng (interferon gamma)
- Il6 (interleukin 6)
- Il10 (interleukin 10)
- Il4 (interleukin 4)
- Cfb (complement factor B)
- Il2 (interleukin 2)
- Icam1 (intercellular adhesion molecule 1)
- Tnfrsf1a (tumor necrosis factor receptor superfamily, member 1a)
- Ace2 (angiotensin converting enzyme 2)
- Cxcl15 (C-X-C motif chemokine ligand 15)
- Cd40lg (CD40 ligand)
- Stat3 (signal transducer and activator of transcription 3)
- C3 (complement component 3)

Disease: retinitis
Inflammation of the RETINA. It is rarely limited to the retina, but is commonly associated with diseases of the choroid (CHORIORETINITIS) and of the OPTIC DISK (neuroretinitis).
Identifier: DOID:3612
Parent terms: is a retinal disease
Child terms with annotated genes: cytomegalovirus retinitis (6); acute retinal necrosis syndrome (4); chorioretinitis (7); Experimental Autoimmune Uveoretinitis (13)
